hypoxanthine biosynthetic process
Escherichia coli K-12, Gene Ontology annotations

The chemical reactions and pathways resulting in the formation of hypoxanthine, 6-hydroxy purine, an intermediate in the degradation of adenylate. Its ribonucleoside is known as inosine and its ribonucleotide as inosinate.

Identifier: GO:0046101
Synonyms: hypoxanthine anabolism; hypoxanthine biosynthesis; hypoxanthine formation; hypoxanthine synthesis
Parent terms: is a purine nucleobase biosynthetic process; is a hypoxanthine metabolic process
Child terms with annotated genes: hypoxanthine salvage (1)
Aspect: biological process
Evidence codes: IGI genetic interaction

Genes annotated directly (1):
- add (adenosine deaminase): acts upstream of or within, IGI with guaA PMID:1998686
